Organism: Homo sapiens
Source: Enrichr library Jensen TISSUES
Set type: genes or proteins expressed in a tissue or cell type
Resource: http://tissues.jensenlab.org/

Genes (30):
ANKHD1, ANKHD1-EIF4EBP3, ANXA5, BCL2L1, BCL2L11, BST2, CASC3, CASP3, CASP9, CCND1, CD38, CRBN, DEPTOR, DIABLO, FGFR3, HSP90AA1, IGF1, IKZF3, IL6, MCL1, MYC, NSD2, PARP1, PRDM1, RPS5,
SDC1, STAT3, USP14, VEGFA, XBP1

Set: Multiple_myeloma_cell
